Organism: Homo sapiens
Source: Harmonizome dataset GeneSigDB Published Gene Signatures
Set type: PubMedID
Association: gene-PubMedID associations by PubMedID of publication reporting gene signature
Measurement: association by data aggregation

Genes (14):
ACSL6 ALDH3A2 CALR CCL3L1 CENPN CIC DPP4 HAPLN1 ITPR2 MAN2B1 PLEKHM2 RBPMS RNF115 VAMP2

Gene list: 19861515-SuppTable2
Study: PMID:19861515
Link: http://genesigdb.org/genesigdb/signaturedetail.jsp?signatureId=19861515-SuppTable2
